Curated Gene Ontology annotations of one organism (part 6 of 10)
Evidence codes: EXP inferred from experiment; IC inferred by curator; IDA direct assay; IEP expression pattern; IGC genomic context; IGI genetic interaction; IMP mutant phenotype; IPI physical interaction; ISA sequence alignment; ISM sequence model; ISO sequence orthology; ISS sequence or structural similarity; NAS non-traceable author statement; ND no data; RCA reviewed computational analysis; TAS traceable author statement

sterigmatocystin biosynthetic process (biological process, GO:0045461)
- lreA: acts upstream of or within, IMP PMID:20816830
- ANIA_06505: acts upstream of or within, IMP PMID:11260466
- mdpG: acts upstream of or within, IMP PMID:21658102
- stcI (Versiconal hemiacetal acetate esterase stcI): involved in, IEP PMID:8643646
- stcU (Versicolorin reductase stcU): acts upstream of or within, IMP PMID:8017929
- velB: acts upstream of or within, IMP PMID:18556559
- stcJ (Fatty acid synthase alpha subunit stcJ): involved in, IMP PMID:8962148
- stcB (Cytochrome P450 monooxygenase stcB): involved in, IMP PMID:10618248
- stcA: acts upstream of or within, IMP PMID:8962148; acts upstream of or within, IMP PMID:7642507; acts upstream of or within, IMP PMID:21658102
- stcQ (Oxidoreductase stcQ): involved in, IEP PMID:8643646
- napA: acts upstream of or within, IMP PMID:23154967
- ANIA_07169: acts upstream of or within, IMP PMID:21642398
- swtcG (5'-hydroxyaverantin dehydrogenase stcG): involved in, IEP PMID:8643646
- flbA: acts upstream of or within, IMP PMID:9305634
- mcsA: acts upstream of or within, IMP PMID:15514053
- stcL (Versicolorin B desaturase stcL): acts upstream of or within, IMP PMID:8999832
- orsA: acts upstream of or within, IMP PMID:21658102
- stcC (Peroxidase stcC): involved in, IEP PMID:8643646
- ppoA: acts upstream of or within, IMP PMID:16420358
- stcK (Fatty acid synthase beta subunit stcK): acts upstream of or within, IMP PMID:8962148
- stcW (FAD-binding monooxygenase stcW): acts upstream of or within, IEP PMID:8643646; acts upstream of or within, IMP PMID:11320421; acts upstream of or within, IMP PMID:10618248
- aflR: acts upstream of or within, IGI with AspGD:ASPL0000075795 PMID:22283524; acts upstream of or within, IMP PMID:8662194
- sumO: acts upstream of or within, IMP PMID:18978088
- ANIA_03522 (nitric oxide dioxygenase): acts upstream of or within, IGI with AspGD:ASPL0000067260 PMID:21642398
- ANIA_05324: acts upstream of or within, IMP PMID:22634043
- ANIA_01202: acts upstream of or within, IMP PMID:22801369
- fadA: acts upstream of or within, IMP PMID:9305634
- ANIA_02919: acts upstream of or within, IMP PMID:23840895
- stcN (Versicolorin B synthase stcN): involved in, IEP PMID:8643646
- stcF (Cytochrome P450 monooxygenase stcF): acts upstream of or within, IMP PMID:10618248
- tdiE: acts upstream of or within, IMP PMID:17291795
- ANIA_00082: acts upstream of or within, IMP PMID:16467480
- sfaD: acts upstream of or within, IMP PMID:16467480
- stcV (Norsolorinic acid reductase stcV): acts upstream of or within, IEP PMID:8643646
- ANIA_04562: acts upstream of or within, IGI with AspGD:ASPL0000059499 PMID:20935144; acts upstream of or within, IMP PMID:23154967; acts upstream of or within, IMP PMID:22283524
- fluG: acts upstream of or within, IMP PMID:9305634
- stcS: acts upstream of or within, IMP PMID:7486998
- gpgA: acts upstream of or within, IMP PMID:16467480
- brlA: acts upstream of or within, IMP PMID:9339347
- mpkB: acts upstream of or within, IMP PMID:18378656
- tdiB: acts upstream of or within, IMP PMID:16426969

sterigmatocystin catabolic process (biological process, GO:0045574)
- flbA: acts upstream of or within, IMP PMID:9339347

sterigmatocystin metabolic process (biological process, GO:0045460)
- ANIA_05028: acts upstream of or within, IMP PMID:16420358
- laeA: acts upstream of or within, IMP PMID:18556559; acts upstream of or within, IMP PMID:15075281
- ANIA_08042: acts upstream of or within, IMP PMID:17616629

sulfate assimilation (biological process, GO:0000103)
- met3 (Sulfate adenylyltransferase): acts upstream of or within, IMP PMID:2558969; acts upstream of or within, IMP PMID:5671427
- sD (Adenylyl-sulfate kinase): acts upstream of or within, IMP PMID:5671427
- sA (Phosphoadenosine phosphosulfate reductase): acts upstream of or within, IMP PMID:5671427
- ANIA_02730 (STAS domain-containing protein): acts upstream of or within, IMP PMID:5671427

sulfate transmembrane transport (biological process, GO:1902358)
- ANIA_02730: acts upstream of or within, IDA PMID:17223367; acts upstream of or within, IMP PMID:10572125; acts upstream of or within, IMP PMID:17223367

sulfur amino acid metabolic process (biological process, GO:0000096)
- ANIA_05218: acts upstream of or within, IMP PMID:25391366

sulfur compound metabolic process (biological process, GO:0006790)
- sconC (E3 ubiquitin ligase complex SCF subunit sconC): acts upstream of or within, IEP PMID:11085267

sulfur utilization (biological process, GO:0006791)
- ANIA_04361: acts upstream of or within, IMP PMID:12890030

superoxide metabolic process (biological process, GO:0006801)
- ANIA_05457: acts upstream of or within, IMP PMID:14622412
- sodA: acts upstream of or within, ISS PMID:11094151

symbiont-mediated disruption of host cell wall (biological process, GO:0052009)
- PEL9 (Pectate lyase PEL9): involved in, IDA PMID:35802235

tRNA wobble base 5-methoxycarbonylmethyl-2-thiouridinylation (biological process, GO:0002926)
- dph3: involved in, ISS
- cbr1: involved in, ISS

terrequinone A biosynthetic process (biological process, GO:1900796)
- tdiC: involved in, IMP PMID:17704773; involved in, IEP PMID:17291795
- tdiD (Aminotransferase tdiD): involved in, IMP PMID:17704773
- tdiA: acts upstream of or within, IMP PMID:17704773
- tdiE: involved in, IMP PMID:17704773; involved in, IMP PMID:17291795
- tdiB: involved in, IDA PMID:18029206; acts upstream of or within, IDA PMID:17704773; acts upstream of or within, IMP PMID:17704773

thiamine biosynthetic process (biological process, GO:0009228)
- ANIA_10762 (Thiamin biosynthesis protein (Thi-4), putative (AFU_orthologue AFUA_2G10740)): acts upstream of or within, IMP PMID:4580921

transcription by RNA polymerase II (biological process, GO:0006366)
- ANIA_02270 (C2H2-type domain-containing protein): acts upstream of or within, IDA PMID:9126617

transcription initiation-coupled chromatin remodeling (biological process, GO:0045815)
- swr1 (Chromatin remodeling protein swr1): involved in, ISS

translation (biological process, GO:0006412)
- rpl16a (Uncharacterized protein): acts upstream of or within, TAS PMID:11170736

translational initiation (biological process, GO:0006413)
- ANIA_04038 (Eukaryotic translation initiation factor 5B): acts upstream of or within, ISA PMID:18414002

translesion synthesis (biological process, GO:0019985)
- rad5: involved in, ISS

transmembrane transport (biological process, GO:0055085)
- ANIA_02730: acts upstream of or within, IDA PMID:17223367; acts upstream of or within, IMP PMID:17223367

transsulfuration (biological process, GO:0019346)
- ANIA_01446: acts upstream of or within, IMP PMID:19685245

trehalose biosynthetic process (biological process, GO:0005992)
- orlA: acts upstream of or within, ISA PMID:8809779
- velB: acts upstream of or within, IMP PMID:21152013
- vosA: acts upstream of or within, IMP PMID:21152013
- tpsA: acts upstream of or within, IMP PMID:11429462

trehalose catabolic process (biological process, GO:0005993)
- treB: involved in, IMP PMID:10320571
- ganB: acts upstream of or within, IMP PMID:15944355
- treA (Acid trehalase): acts upstream of or within, IMP PMID:9140977

tricarboxylic acid cycle (biological process, GO:0006099)
- ANIA_02435: acts upstream of or within, IMP PMID:20495057
- ANIA_02436 (ATP citrate synthase): acts upstream of or within, IMP PMID:20495057
- citA (Citrate synthase, mitochondrial): acts upstream of or within, ISA PMID:9163747

tube fusion (biological process, GO:0035146)
- mpkB: acts upstream of or within, IMP PMID:21717328

ubiquitin-dependent protein catabolic process (biological process, GO:0006511)
- creB: involved in, IDA PMID:11442830

unidimensional cell growth (biological process, GO:0009826)
- ANIA_01168: acts upstream of or within, IMP PMID:23071589
- ANIA_00106: acts upstream of or within, IMP PMID:17406869
- ANIA_08842: acts upstream of or within, IMP PMID:23071589

unsaturated fatty acid biosynthetic process (biological process, GO:0006636)
- ANIA_04135 (Acyl-CoA desaturase): acts upstream of or within, IMP PMID:15050539
- ANIA_06731: acts upstream of or within, IMP PMID:15050539

urate transport (biological process, GO:0015747)
- uapA (Uric acid-xanthine permease): acts upstream of or within, IDA PMID:16096268; acts upstream of or within, IDA PMID:16923727; acts upstream of or within, IMP PMID:1089904

urea catabolic process (biological process, GO:0043419)
- ANIA_10079 (Urease): acts upstream of or within, IMP PMID:6753831; acts upstream of or within, IMP PMID:5680610
- ANIA_00232 (CobW/HypB/UreG nucleotide-binding domain-containing protein): acts upstream of or within, IMP PMID:6753831; acts upstream of or within, IMP PMID:5680610

urea transport (biological process, GO:0015840)
- ANIA_00418 (Urea transporter (Dur3), putative (AFU_orthologue AFUA_1G04870)): acts upstream of or within, IMP PMID:6814421; acts upstream of or within, IMP PMID:20633690

uridine transmembrane transport (biological process, GO:0015862)
- ANIA_05493: acts upstream of or within, IMP PMID:19460095

vacuole fusion, non-autophagic (biological process, GO:0042144)
- avaA: acts upstream of or within, IMP PMID:12095681

vacuole organization (biological process, GO:0007033)
- ANIA_10849 (CNH domain-containing protein): acts upstream of or within, IMP PMID:15019743
- digA (Uncharacterized protein): acts upstream of or within, IMP PMID:11810240
- ANIA_08023 (Vacuolar protein sorting-associated protein 1): acts upstream of or within, IMP PMID:11368897
- ANIA_07030: acts upstream of or within, IMP PMID:18234530

very long-chain fatty acid catabolic process (biological process, GO:0042760)
- ANIA_07111: acts upstream of or within, IMP PMID:15554960

vesicle transport along microtubule (biological process, GO:0047496)
- nudA: acts upstream of or within, IMP PMID:19037104
- uncA: acts upstream of or within, IMP PMID:19037104

violaceol I biosynthetic process (biological process, GO:1900590)
- orsA: acts upstream of or within, IMP PMID:21658102

violaceol II biosynthetic process (biological process, GO:1900593)
- orsA: acts upstream of or within, IMP PMID:21658102

xanthine catabolic process (biological process, GO:0009115)
- hxA: involved in, ISS

xanthine transport (biological process, GO:0042906)
- uapA: acts upstream of or within, IDA PMID:16096268; acts upstream of or within, IDA PMID:16923727; acts upstream of or within, IMP PMID:21722649

xanthone-containing compound biosynthetic process (biological process, GO:2001307)
- mdpK: acts upstream of or within, IMP PMID:21351751
- mdpL: acts upstream of or within, IMP PMID:21351751
- mdpB: acts upstream of or within, IMP PMID:21351751

xylan catabolic process (biological process, GO:0045493)
- xlnR: involved in, IMP PMID:18420433
- axeA (Acetylxylan esterase A): acts upstream of or within, IDA PMID:16844780; involved in, IDA PMID:16844780
- xlnD (Exo-1,4-beta-xylosidase xlnD): involved in, IDA PMID:16844780
- faeC (Feruloyl esterase C): acts upstream of or within, IDA PMID:16844780; involved in, IDA PMID:16844780
- xlnA (Endo-1,4-beta-xylanase A): acts upstream of or within, IDA PMID:8787417; acts upstream of or within, IDA PMID:16844780; acts upstream of or within, IMP PMID:8787417
- xlnC (Endo-1,4-beta-xylanase C): involved in, IDA PMID:16844780
- bxlB (Exo-1,4-beta-xylosidase bxlB): acts upstream of or within, IDA PMID:16844780; involved in, IDA PMID:16844780
- aguA (Alpha-glucuronidase A): acts upstream of or within, IDA PMID:16844780; involved in, IDA PMID:16844780

xylan metabolic process (biological process, GO:0045491)
- bxlB: acts upstream of or within, IDA PMID:21215963

xyloglucan metabolic process (biological process, GO:0010411)
- afcA (Alpha-fucosidase A): acts upstream of or within, IDA PMID:16844780; involved in, IDA PMID:16844780
- agdD (Alpha-xylosidase): acts upstream of or within, IDA PMID:16844780; involved in, IDA PMID:16844780
- xgcA (Oligoxyloglucan-reducing end-specific xyloglucanase): acts upstream of or within, IDA PMID:16214120; acts upstream of or within, IDA PMID:16844780; involved in, IDA PMID:16844780
- xgeA: acts upstream of or within, IDA PMID:16844780; involved in, IDA PMID:16844780

(2E,6E)-farnesyl diphosphate synthase activity (molecular function, GO:0004337)
- AN1592 (Geranylgeranyl pyrophosphate synthase AN1592): enables, ISS

(3R)-hydroxyacyl-[acyl-carrier-protein] dehydratase activity (molecular function, GO:0019171)
- stcK: enables, ISS
- atnM (Fatty acid synthase beta subunit aflB): enables, ISS
- pkiC (Fatty acid synthase beta subunit pkiC): enables, ISS

(3S)-3-hydroxyacyl-CoA dehydrogenase (NAD+) activity (molecular function, GO:0003857)
- ANIA_07111: enables, ISO PMID:15554960

1,3-beta-D-glucan synthase activity (molecular function, GO:0003843)
- ANIA_03729: enables, IDA PMID:8755864; enables, ISA PMID:8755864

1,4-alpha-glucan branching enzyme activity (molecular function, GO:0003844)
- be1 (1,4-alpha-glucan-branching enzyme): enables, ISS

2 iron, 2 sulfur cluster binding (molecular function, GO:0051537)
- hxA: enables, ISS

2-(3-amino-3-carboxypropyl)histidine synthase activity (molecular function, GO:0090560)
- dph2: contributes to, ISS
- dph1: enables, ISS; contributes to, ISS

2-methylcitrate synthase activity (molecular function, GO:0050440)
- mcsA: enables, IDA PMID:10712680

3'(2'),5'-bisphosphate nucleotidase activity (molecular function, GO:0008441)
- AN1769 (3'(2'),5'-bisphosphate nucleotidase): enables, ISS

3-dehydroquinate dehydratase activity (molecular function, GO:0003855)
- qutE: enables, IDA PMID:2949740; enables, IDA PMID:1849480

3-dehydrosphinganine reductase activity (molecular function, GO:0047560)
- tsc10: enables, ISS

3-deoxy-7-phosphoheptulonate synthase activity (molecular function, GO:0003849)
- ANIA_05701 (Phospho-2-dehydro-3-deoxyheptonate aldolase): enables, IDA PMID:11285739
- ANIA_00354 (Phospho-2-dehydro-3-deoxyheptonate aldolase): enables, IDA PMID:11285739

3-methyl-2-oxobutanoate hydroxymethyltransferase activity (molecular function, GO:0003864)
- panB: enables, IDA PMID:10503542

3-oxoacyl-[acyl-carrier-protein] reductase (NADPH) activity (molecular function, GO:0004316)
- pkiB (Fatty acid synthase alpha subunit pkiB): enables, ISS
- stcJ: enables, ISS
- atnF (Fatty acid synthase subunit alpha): enables, ISS

3-oxoacyl-[acyl-carrier-protein] synthase activity (molecular function, GO:0004315)
- pkiB: enables, ISS
- stcJ: enables, ISS

4 iron, 4 sulfur cluster binding (molecular function, GO:0051539)
- dph2: enables, ISS
- dph1: enables, ISS

4-hydroxyphenylpyruvate dioxygenase activity (molecular function, GO:0003868)
- ANIA_01899: enables, IMP PMID:16896227

5'-hydroxyaverantin dehydrogenase activity (molecular function, GO:0140396)
- swtcG: enables, ISS

5-aminolevulinate synthase activity (molecular function, GO:0003870)
- hemA (5-aminolevulinate synthase, mitochondrial): enables, ISS

AMP kinase activity (molecular function, GO:0004017)
- ADK2 (GTP:AMP phosphotransferase, mitochondrial): enables, IDA PMID:2040420
- adk1 (Adenylate kinase): enables, IDA PMID:2040420

ATP binding (molecular function, GO:0005524)
- ANIA_09092 (Meiotic recombination protein (Dmc1), putative (AFU_orthologue AFUA_7G02200)): enables, ISS
- cdc123: enables, ISS

ATP hydrolysis activity (molecular function, GO:0016887)
- rrp3 (ATP-dependent rRNA helicase rrp3): enables, ISS
- spb4 (ATP-dependent rRNA helicase spb4): enables, ISS
- acnA (Actin, gamma): enables, ISS
- atp9: contributes to, IMP PMID:144864
- nudA: enables, IDA PMID:17237507
- AN6010: enables, ISS
- rad5: enables, ISS
- ino80 (Chromatin-remodeling ATPase INO80): enables, ISS
- cdc48 (AAA family ATPase involved in ubiquitin-mediated protein degradation cdc48): enables, ISS
- kipA: enables, IDA PMID:21785949
- swr1: enables, ISS

ATP-dependent H2AZ histone chaperone activity (molecular function, GO:0140849)
- swr1: enables, ISS

ATP-dependent activity, acting on DNA (molecular function, GO:0008094)
- rad5: enables, ISS

ATP:ADP antiporter activity (molecular function, GO:0005471)
- ANIA_08881: enables, ISA PMID:9773270

CoA-transferase activity (molecular function, GO:0008410)
- ANIA_01547: enables, IDA PMID:18331473

D-glucose transmembrane transporter activity (molecular function, GO:0055056)
- ANIA_05860: enables, IDA PMID:16418173; enables, IMP PMID:16418173

D-type glycerophospholipase activity (molecular function, GO:0004630)
- ANIA_06712: enables, IMP PMID:12892887

DNA binding (molecular function, GO:0003677)
- ANIA_04034: enables, IDA PMID:9490049; enables, IDA PMID:9858535; enables, IMP PMID:9529521
- ANIA_02016: enables, IDA PMID:11515540; enables, IDA PMID:20471587
- flbB: enables, IDA PMID:19656299
- alcR: enables, IDA PMID:11566132; enables, IDA PMID:10656785
- ANID_20006: enables, IDA PMID:12654010; enables, IDA PMID:12758073
- ANIA_06492: enables, IDA PMID:9858535; enables, IMP PMID:9858535

DNA ligase (ATP) activity (molecular function, GO:0003910)
- lig4: enables, ISS

DNA nuclease activity (molecular function, GO:0004536)
- ANID_20006: enables, IDA PMID:12654010; enables, IDA PMID:9256423; enables, IDA PMID:12758073

DNA polymerase activity (molecular function, GO:0034061)
- pol2 (DNA polymerase epsilon catalytic subunit A): enables, ISS

DNA strand exchange activity (molecular function, GO:0000150)
- ANIA_09092: enables, ISS

DNA topoisomerase type I (single strand cut, ATP-independent) activity (molecular function, GO:0003917)
- ANIA_00253: enables, IDA PMID:9174366

DNA topoisomerase type II (double strand cut, ATP-hydrolyzing) activity (molecular function, GO:0003918)
- ANIA_05406: enables, ISS PMID:10452949

DNA-binding transcription factor activity (molecular function, GO:0003700)
- ANIA_04034: enables, IMP PMID:9858535
- ANIA_02270: enables, IDA PMID:9126617
- ANIA_01812: enables, ISS PMID:11525406
- steA: enables, ISA PMID:10792717
- abaA: enables, IDA PMID:8491194; enables, IDA PMID:8139553; enables, IMP PMID:8491194
- ANIA_00689: enables, IMP PMID:9197408
- flbB: enables, IDA PMID:17993569; enables, ISM PMID:17993569
- alcR: enables, IDA PMID:10092669; enables, IDA PMID:9182587; enables, IDA PMID:9278448
- nirA: enables, IDA PMID:1922075; enables, ISA PMID:1922075
- stuA: enables, IDA PMID:9312029; enables, IMP PMID:9312029
- ANIA_06492: enables, IMP PMID:9858535
- aflR: enables, IDA PMID:9680223; enables, IMP PMID:9680223; enables, IMP PMID:8662194
- ANIA_08271: enables, ISS PMID:15247298
- ANIA_00202: enables, IMP PMID:11810230
- uaY: enables, IMP PMID:9218768; enables, IMP PMID:7729421
- qutA: enables, IMP PMID:8704987
- ANIA_07734 (BHLH domain-containing protein): enables, IMP PMID:12381299
- brlA: enables, IDA PMID:8417986

DNA-binding transcription factor activity, RNA polymerase II-specific (molecular function, GO:0000981)
- ANIA_02944: enables, IMP PMID:24750216

FAD binding (molecular function, GO:0071949)
- niaD: enables, ISS

GMP synthase (glutamine-hydrolyzing) activity (molecular function, GO:0003922)
- gua1: enables, ISS

GTP binding (molecular function, GO:0005525)
- ANIA_04915 (RAB GTPase Vps21/Ypt51, putative (AFU_orthologue AFUA_3G10740)): enables, IDA PMID:20534811
- ANIA_03842: enables, IDA PMID:20534811

GTPase activity (molecular function, GO:0003924)
- tubB: enables, ISS
- rasA: enables, IDA PMID:8035812; enables, IMP PMID:8035812; enables, ISS
- tubA: enables, ISS
- fadA: enables, ISA PMID:8895563; enables, IMP PMID:8895563
- rhoA: enables, RCA PMID:19585695

L-aspartate transmembrane transporter activity (molecular function, GO:0015183)
- ANIA_06118: enables, IDA PMID:19168757; enables, IDA PMID:4590000; enables, IMP PMID:19168757

L-glutamate dehydrogenase (NAD+) activity (molecular function, GO:0004352)
- ANIA_07451: enables, IMP PMID:4148302; enables, IMP PMID:173707

L-glutamate dehydrogenase (NADP+) activity (molecular function, GO:0004354)
- gdhA: enables, IMP PMID:4148302; enables, IMP PMID:4146234

L-glutamate transmembrane transporter activity (molecular function, GO:0005313)
- ANIA_06118: enables, IDA PMID:4590000

L-glutamine binding (molecular function, GO:0070406)
- nmrA: NOT enables, IDA PMID:12764138

L-ornithine transaminase activity (molecular function, GO:0004587)
- otaA (Ornithine aminotransferase): enables, IDA PMID:10079330

L-serine O-acetyltransferase activity (molecular function, GO:0009001)
- cysA (Serine O-succinyltransferase): enables, IMP PMID:4610342

L-serine O-succinyltransferase activity (molecular function, GO:0160210)
- cysA: enables, EXP PMID:28581482

L-tryptophan:phenylpyruvate transaminase activity (molecular function, GO:0047299)
- tdiD: enables, IDA PMID:17704773

MAP kinase activity (molecular function, GO:0004707)
- hog1: enables, ISA PMID:11918796
- mpkC: enables, ISA PMID:15882418
- ANIA_05666: enables, ISS PMID:10220889

MAP kinase kinase activity (molecular function, GO:0004708)
- pbsA: enables, IGI with SGD:S000003664 PMID:15882418; enables, IMP PMID:15882418

MAP kinase kinase kinase activity (molecular function, GO:0004709)
- ANIA_02269: enables, ISS PMID:12622813

N-(5-amino-5-carboxypentanoyl)-L-cysteinyl-D-valine synthase activity (molecular function, GO:0050564)
- acvA: enables, IDA PMID:2645274

NAD binding (molecular function, GO:0051287)
- nmrA: enables, IDA PMID:15537757; enables, IDA PMID:11726498

NAD+ binding (molecular function, GO:0070403)
- AN2882: enables, ISS
- nmrA: enables, IDA PMID:12764138

NADH binding (molecular function, GO:0070404)
- nmrA: NOT enables, IDA PMID:12764138

NADH dehydrogenase (ubiquinone) activity (molecular function, GO:0008137)
- ANID_20008: contributes to, ISO PMID:2530353
- ANID_20000: contributes to, ISO PMID:2530353
- ANID_20002: contributes to, ISO PMID:2530353
- ANID_20018: contributes to, ISO PMID:2530353
- ANID_20007: contributes to, ISO PMID:2530353
- ANID_20001: contributes to, ISO PMID:2530353

NADH dehydrogenase activity (molecular function, GO:0003954)
- cbr1: enables, ISS

NADP+ binding (molecular function, GO:0070401)
- nmrA: enables, IDA PMID:12764138

NADPH binding (molecular function, GO:0070402)
- nmrA: NOT enables, IDA PMID:12764138
- tsc10: enables, ISS

O-acetylhomoserine aminocarboxypropyltransferase activity (molecular function, GO:0003961)
- cysD (Homocysteine synthase): enables, EXP PMID:6381643

O-acetylhomoserine sulfhydrylase activity (molecular function, GO:0051009)
- cysD: enables, ISS

P-type proton-exporting transporter activity (molecular function, GO:0008553)
- ANIA_04859: enables, ISA PMID:9680959

RNA NAD+-cap (NAD+-forming) hydrolase activity (molecular function, GO:0110152)
- rai1 (Decapping nuclease RAI1): enables, ISS

RNA binding (molecular function, GO:0003723)
- ANID_20006: enables, IDA PMID:11991637; enables, IDA PMID:12654010; enables, IDA PMID:9256423
- cwc15: enables, ISS
- set1 (Histone-lysine N-methyltransferase, H3 lysine-4 specific): enables, ISS
- ANIA_06695: enables, ISS PMID:16963627

RNA polymerase II transcription regulatory region sequence-specific DNA binding (molecular function, GO:0000977)
- ANIA_06293: enables, IDA PMID:22500966

S-adenosylmethionine-dependent methyltransferase activity (molecular function, GO:0008757)
- tdiE: NOT enables, IDA PMID:17704773

SUMO activating enzyme activity (molecular function, GO:0019948)
- ANIA_02450: enables, IMP PMID:24279728

SUMO transferase activity (molecular function, GO:0019789)
- ANIA_04399: enables, IMP PMID:24279728
- ANIA_10822: enables, IMP PMID:24279728

U6 snRNA binding (molecular function, GO:0017070)
- cwc2: enables, ISS

UDP-galactopyranose mutase activity (molecular function, GO:0008767)
- ANIA_03112: enables, ISA PMID:18935967

UDP-glucose 4-epimerase activity (molecular function, GO:0003978)
- ANIA_04727: enables, IDA PMID:20211750; enables, IDA PMID:24116166

[acyl-carrier-protein] S-acetyltransferase activity (molecular function, GO:0004313)
- stcK: enables, ISS
- atnM: enables, ISS
- pkiC: enables, ISS

acetate CoA-transferase activity (molecular function, GO:0008775)
- ANIA_01547: enables, IDA PMID:19298859

acetate transmembrane transporter activity (molecular function, GO:0015123)
- ANIA_01839: enables, IMP PMID:25708319
- acpA: enables, IMP PMID:18302536

acetolactate synthase activity (molecular function, GO:0003984)
- ANIA_04430: contributes to, ISA PMID:20081005; contributes to, IMP PMID:20081005
- ANIA_04956: contributes to, ISA PMID:20081005; contributes to, IMP PMID:20081005

acetyl-CoA C-acetyltransferase activity (molecular function, GO:0003985)
- ANIA_10512: enables, ISA PMID:15554960

acetyl-CoA carboxylase activity (molecular function, GO:0003989)
- ANIA_06126: enables, ISA PMID:9871120

acetylxylan esterase activity (molecular function, GO:0046555)
- axeA: enables, IDA PMID:16844780

acid phosphatase activity (molecular function, GO:0003993)
- ANIA_07142 (Acid phosphatase): enables, IMP PMID:12620258; enables, IMP PMID:14301537

aconitate hydratase activity (molecular function, GO:0003994)
- acoA (Aconitate hydratase, mitochondrial): enables, IDA PMID:23106124

actin binding (molecular function, GO:0003779)
- ANIA_06317: enables, IMP PMID:19420702

acyltransferase activity (molecular function, GO:0016746)
- easC: enables, TAS PMID:18559263

adenine deaminase activity (molecular function, GO:0000034)
- aah1: enables, IDA PMID:14643670

adenosine deaminase activity (molecular function, GO:0004000)
- aah1: NOT enables, IDA PMID:14643670

adenylylsulfate kinase activity (molecular function, GO:0004020)
- sD: enables, ISA PMID:9388296

alcohol dehydrogenase (NAD+) activity (molecular function, GO:0004022)
- alcB: enables, IDA PMID:8821658; enables, ISA PMID:8821658
- alcA: enables, IDA PMID:3156582; enables, IMP PMID:6132393; enables, ISS

aldehyde dehydrogenase (NAD+) activity (molecular function, GO:0004029)
- aldA: enables, IMP PMID:6132393

aldehyde dehydrogenase [NAD(P)+] activity (molecular function, GO:0004030)
- aldA: enables, IMP PMID:11102439

allantoinase activity (molecular function, GO:0004038)
- ANIA_04603: enables, IMP PMID:5680610; enables, IMP PMID:395416

alpha,alpha-trehalase activity (molecular function, GO:0004555)
- treA: enables, IMP PMID:9140977

alpha,alpha-trehalose-phosphate synthase (UDP-forming) activity (molecular function, GO:0003825)
- tpsA: enables, IMP PMID:11429462; enables, ISS

alpha-1,4-glucosidase activity (molecular function, GO:0004558)
- agdC: enables, IDA PMID:16844780
- ANIA_00941: enables, IDA PMID:16844780

alpha-D-xyloside xylohydrolase activity (molecular function, GO:0061634)
- agdD: enables, EXP PMID:16844780

alpha-L-arabinofuranosidase activity (molecular function, GO:0046556)
- abfC: enables, IDA PMID:16844780
- axhA-2: enables, IDA PMID:16844780
- abfB: enables, IDA PMID:16844780
- abfA: enables, ISS
- bxlB: enables, IDA PMID:16844780

alpha-L-fucosidase activity (molecular function, GO:0004560)
- afcA: enables, IDA PMID:16844780

alpha-galactosidase activity (molecular function, GO:0004557)
- aglC: enables, IDA PMID:16844780
- aglD: enables, IDA PMID:16844780

alpha-glucuronidase activity (molecular function, GO:0046559)
- aguA: enables, IDA PMID:16844780

alpha-ketoglutarate-dependent xanthine dioxygenase activity (molecular function, GO:0097641)
- xanA (Alpha-ketoglutarate-dependent xanthine dioxygenase xanA): enables, EXP PMID:17429948; enables, EXP PMID:15948966; enables, EXP PMID:18036331

alpha-mannosidase activity (molecular function, GO:0004559)
- ANIA_02936 (Alpha-mannosidase): enables, IMP PMID:9451011

amidase activity (molecular function, GO:0004040)
- ANIA_03957 (amidase): enables, ISO PMID:11848676

aminopeptidase activity (molecular function, GO:0004177)
- AN5812: enables, ISS

ammonium channel activity (molecular function, GO:0008519)
- ANIA_01181: enables, IDA PMID:12455974
- ANIA_07463: enables, IDA PMID:12455974

ammonium ion binding (molecular function, GO:0070405)
- nmrA: NOT enables, IDA PMID:12764138

arabinan endo-1,5-alpha-L-arabinosidase activity (molecular function, GO:0046558)
- abnC: enables, IDA PMID:16844780
- abnB: enables, IDA PMID:16844780

arabinogalactan endo-1,4-beta-galactosidase activity (molecular function, GO:0031218)
- galA: enables, IDA PMID:16844780

arginase activity (molecular function, GO:0004053)
- agaA (Arginase): enables, IDA PMID:7732765; enables, ISS

aspartate carbamoyltransferase activity (molecular function, GO:0004070)
- pyrABCN: enables, ISS; enables, TAS PMID:10417650

benzoate 4-monooxygenase activity (molecular function, GO:0018664)
- ANIA_10950: enables, ISO PMID:11848676

beta-N-acetylglucosaminidase activity (molecular function, GO:0016231)
- ANIA_01502: enables, IMP PMID:12450128

beta-galactosidase activity (molecular function, GO:0004565)
- lacA (Probable beta-galactosidase A): enables, IDA PMID:24037406

beta-glucosidase activity (molecular function, GO:0008422)
- agdC: enables, IDA PMID:16844780
- bglC: enables, IDA PMID:16844780
- bglB: enables, IDA PMID:16844780

beta-mannosidase activity (molecular function, GO:0004567)
- mndB: enables, IDA PMID:16844780

branched-chain-amino-acid:2-oxoglutarate transaminase activity (molecular function, GO:0004084)
- ANIA_05957: enables, ISA PMID:20081005
- ANIA_00385: enables, ISA PMID:20081005

Organism: Aspergillus nidulans FGSC A4
